Organism: Canis lupus familiaris
Source: Gene Ontology annotations
Aspect: biological process
Evidence codes: IBA biological aspect of ancestor; IEA electronic annotation; IMP mutant phenotype

Genes annotated directly (3):
- OCLN (occludin): involved in, IMP (occurs in kidney epithelial cell; part of epithelial cell migration) PMID:20152177
- CLIP1 (CAP-Gly domain containing linker protein 1): involved in, IBA; IEA
- ANKRD53 (ankyrin repeat domain 53): involved in, IBA; IEA

Genes annotated directly: involved in, IEA (10):
- CDK5RAP2 (CDK5 regulatory subunit associated protein 2)
- DCTN1 (dynactin subunit 1)
- DRG1 (developmentally regulated GTP binding protein 1)
- FES (FES proto-oncogene, tyrosine kinase)
- NAV3 (neuron navigator 3)
- NUMA1 (nuclear mitotic apparatus protein 1)
- PSRC1 (proline and serine rich coiled-coil 1)
- RPS3 (ribosomal protein S3)
- SLAIN1 (SLAIN motif family member 1)
- SLAIN2 (SLAIN motif family member 2)

Further genes annotated to more specific terms (5):
LOC475831, CKAP5, PDE4DIP, GIT1, HSPA1A

GO term: positive regulation of microtubule polymerization
Any process that activates or increases the frequency, rate or extent of microtubule polymerization.
Identifier: GO:0031116
Synonyms: up regulation of microtubule polymerization; up-regulation of microtubule polymerization; upregulation of microtubule polymerization
Parent terms: is a positive regulation of microtubule polymerization or depolymerization; is a regulation of microtubule polymerization; is a positive regulation of protein polymerization; is a positive regulation of supramolecular fiber organization
Regulates: positively regulates microtubule polymerization
Child terms with annotated genes: positive regulation of microtubule nucleation (6)
